Organism: Mus musculus
Source: miEAA, GO Annotations indirect mature

microRNAs (45):
- mmu-miR-465c-3p
- mmu-miR-181c-5p
- mmu-miR-409-3p
- mmu-miR-466a-3p
- mmu-miR-425-5p
- mmu-miR-324-3p
- mmu-miR-331-3p
- mmu-miR-673-3p
- mmu-miR-15a-5p
- mmu-miR-297b-3p
- mmu-miR-291b-5p
- mmu-miR-9-5p
- mmu-miR-344e-3p
- mmu-miR-486b-5p
- mmu-miR-181d-5p
- mmu-miR-126a-5p
- mmu-miR-466d-3p
- mmu-miR-467f
- mmu-miR-486a-5p
- mmu-miR-410-3p
- mmu-miR-466e-3p
- mmu-miR-291a-5p
- mmu-miR-669m-3p
- mmu-miR-1958
- mmu-miR-181a-5p
- mmu-miR-467g
- mmu-miR-743b-3p
- mmu-miR-466n-3p
- mmu-miR-743a-3p
- mmu-miR-1968-5p
- mmu-miR-465b-3p
- mmu-miR-3058-5p
- mmu-miR-328-3p
- mmu-miR-465a-3p
- mmu-miR-3473c
- mmu-miR-335-5p
- mmu-miR-329-3p
- mmu-miR-344d-3p
- mmu-miR-181b-5p
- mmu-miR-340-5p
- mmu-miR-223-3p
- mmu-miR-362-3p
- mmu-miR-17-5p
- mmu-miR-543-3p
- mmu-miR-3074-1-3p

microRNA set: Golgi medial cisterna (GO:0005797)
